GOCC_SUPER_ELONGATION_COMPLEX
Mus musculus, MSigDB 2026.2.Mm, GO cellular component

super elongation complex

Exact source: GO:0032783

Members (5):
- Aff3 (AF4/FMR2 family, member 3)
- Aff1 (AF4/FMR2 family, member 1)
- Eaf2 (ELL associated factor 2)
- Eaf1 (ELL associated factor 1)
- Aff4 (AF4/FMR2 family, member 4)
